Gene set: germarium-derived female germ-line cyst encapsulation (GO:0030708)
Species: Drosophila melanogaster
Database: FlyEnrichr library GO Biological Process 2018
Set type: genes annotated to a Gene Ontology biological process

Genes (12):
- Mettl3 (Methyltransferase like 3)
- ph-p (polyhomeotic proximal)
- Ppcs (Phosphopantothenoylcysteine synthetase)
- N (Notch)
- Scm (Sex comb on midleg)
- Src64B (Src oncogene at 64B)
- Cip4 (Cdc42-interacting protein 4)
- Nost (Nostrin)
- Sce (Sex combs extra)
- shg (shotgun)
- slmb (supernumerary limbs)
- cher (cheerio)
